# regulation of spindle assembly

Organism: Gallus gallus
Source: Gene Ontology annotations
Aspect: biological process
Evidence codes: IBA biological aspect of ancestor; IEA electronic annotation

Any process that modulates the rate, frequency or extent of spindle assembly. Spindle assembly is the aggregation, arrangement and bonding together of a set of components to form the spindle, the array of microtubules and associated molecules that serves to move duplicated chromosomes apart.

Genes annotated directly (1):
- SENP6 (SUMO1/sentrin specific peptidase 6): involved in, IBA; IEA

Further genes annotated to more specific terms (21):
- CCSAP (centriole, cilia and spindle associated protein)
- CEP97 (centrosomal protein 97)
- CHMP1B (charged multivesicular body protein 1B)
- CHMP2A (charged multivesicular body protein 2A)
- CHMP2B (charged multivesicular body protein 2B)
- CHMP3 (charged multivesicular body protein 3)
- CHMP4C (charged multivesicular body protein 4C)
- CHMP5 (charged multivesicular body protein 5)
- CHMP7 (charged multivesicular body protein 7)
- DRG1 (developmentally regulated GTP binding protein 1)
- DYNC1H1 (dynein cytoplasmic 1 heavy chain 1)
- EML3 (EMAP like 3)
- HNRNPU (heterogeneous nuclear ribonucleoprotein U)
- MAPK15 (mitogen-activated protein kinase 15)
- NAT9 (N-acetyltransferase 9 (putative))
- NUMA1 (nuclear mitotic apparatus protein 1)
- PLK1 (polo like kinase 1)
- RCC1 (regulator of chromosome condensation 1)
- RPGR (retinitis pigmentosa GTPase regulator)
- TPR (translocated promoter region, nuclear basket protein)
- VPS4B (vacuolar protein sorting 4 homolog B)

Identifier: GO:0090169
Synonyms: regulation of spindle formation
Parent terms: is a regulation of spindle organization; is a regulation of organelle assembly
Regulates: regulates spindle assembly
Child terms with annotated genes: regulation of mitotic spindle assembly (18); positive regulation of spindle assembly (3)
